small ovary
Mus musculus, Mouse Genome Informatics, Mammalian Phenotype annotations of single-gene genotypes

reduced size of the female reproductive gland containing the germ cells

Identifier: MP:0001127
Synonyms: decreased ovary size; reduced ovary size; small ovaries
Parent terms: is a small gonad; is a abnormal ovary size
Child terms with annotated genes: ovary atrophy (25); decreased ovary weight (45); ovary hypoplasia (6)

Genes whose perturbation gives this phenotype (137):
- 1700028K03Rik (RIKEN cDNA 1700028K03 gene): 1700028K03Rik<em1Jzc>/1700028K03Rik<em1Jzc> PMID:30949703
- Acox1 (acyl-Coenzyme A oxidase 1, palmitoyl): Acox1<tm1Jkr>/Acox1<tm1Jkr> PMID:8798738
- Ahr (aryl-hydrocarbon receptor): Ahr<tm1Bra>/Ahr<tm1Bra> PMID:12606443
- Ankrd31 (ankyrin repeat domain 31): Ankrd31<em1Sky>/Ankrd31<em1Sky> PMID:31003867
- Asah1 (N-acylsphingosine amidohydrolase 1): Asah1<tm1Medin>/Asah1<tm1Medin> PMID:23681708
- at (atrichosis): at/at
- Atm (ataxia telangiectasia mutated): Atm<tm1Awb>/Atm<tm1Awb> PMID:8689683
- Bmi1 (Bmi1 proto-oncogene, polycomb ring finger): Bmi1<tm1Brn>/Bmi1<tm1Brn> PMID:30906217
- bpck: bpck/bpck PMID:19211713
- Brca2 (breast cancer 2, early onset): Brca2<tm1Cbl>/Brca2<tm1Cbl> PMID:9398843
- Cbx2 (chromobox 2): Cbx2<tm1Ykf>/Cbx2<tm1Ykf> PMID:9641679
- Cdk4 (cyclin dependent kinase 4): Cdk4<tm1Bbd>/Cdk4<tm1Bbd> PMID:10319860
- Cftr (CF transmembrane conductance regulator): Cftr<tm1Unc>/Cftr<tm1Unc> PMID:18325992; Cftr<tm1Kth>/Cftr<tm1Kth> PMID:18325992
- Cga (glycoprotein hormones, alpha subunit): Cga<tm1Sac>/Cga<tm1Sac> PMID:7544315
- Clpp (caseinolytic mitochondrial matrix peptidase proteolytic subunit): Clpp<Gt(IST11134F10)Tigm>/Clpp<Gt(IST11134F10)Tigm> PMID:23851121; Clpp<Gt(IST13563G11)Tigm>/Clpp<Gt(IST13563G11)Tigm> PMID:23851121
- Cnot7 (CCR4-NOT transcription complex, subunit 7): Cnot7<em1(IMPC)Rbrc>/Cnot7<em1(IMPC)Rbrc>
- Cpeb3 (cytoplasmic polyadenylation element binding protein 3): Cpeb3<em1Gaoxu>/Cpeb3<em1Gaoxu> PMID:34930897
- Cyp27b1 (cytochrome P450, family 27, subfamily b, polypeptide 1): Cyp27b1<tm1Dgo>/Cyp27b1<tm1Dgo> PMID:11416220
- Dazap1 (DAZ associated protein 1): Dazap1<tm1Pyen>/Dazap1<tm1Pyen> PMID:18669443
- Dazl (deleted in azoospermia-like): Dazl<tm1Hjc>/Dazl<tm1Hjc> PMID:9288969
- Dmc1 (DNA meiotic recombinase 1): Dmc1<tm1Tkm>/Dmc1<tm1Tkm> PMID:9660954
- Dnd1 (DND microRNA-mediated repression inhibitor 1): Dnd1<Ter>/Dnd1<Ter> PMID:3860691; Dnd1<Ter>/Dnd1<+> PMID:3860691
- Drd2 (dopamine receptor D2): Drd2<tm1Ebo>/Drd2<tm1Ebo> PMID:7566118
- E330023G01Rik (RIKEN cDNA E330023G01 gene): E330023G01Rik<Tn(pb-Act-RFP)1.1Zhu>/E330023G01Rik<Tn(pb-Act-RFP)1.1Zhu> PMID:24565867
- Edn2 (endothelin 2): Edn2<tm1Ywa>/Edn2<tm1Ywa> PMID:24763822
- Elavl2 (ELAV like RNA binding protein 2): Elavl2<tm1.2Ysa>/Elavl2<tm1.2Ysa> PMID:31657143
- Ewsr1 (Ewing sarcoma breakpoint region 1): Ewsr1<tm1Sblee>/Ewsr1<tm1Sblee> PMID:17415412
- Exo1 (exonuclease 1): Exo1<tm1Wed>/Exo1<tm1Wed> PMID:12629043
- Ezhip (EZH inhibitory protein): Ezhip<em1Marg>/Ezhip<em1Marg> PMID:31451685
- Faap100 (Fanconi anemia core complex associated protein 100): Faap100<em1Jzc>/Faap100<em1Jzc> PMID:37580696
- Faap20 (Fanconi anemia core complex associated protein 20): Faap20<tm1(KOMP)Mbp>/Faap20<tm1(KOMP)Mbp> PMID:25917546
- Fanca (Fanconi anemia, complementation group A): Fanca<tm1Wong>/Fanca<tm1Wong> PMID:12913077
- Fancc (Fanconi anemia, complementation group C): Fancc<tm1Mgo>/Fancc<tm1Mgo> PMID:8704201
- Fancd2 (Fanconi anemia, complementation group D2): Fancd2<em1Tzh>/Fancd2<em1Tzh> PMID:31078270
- Fancf (Fanconi anemia, complementation group F): Fancf<tm1Nki>/Fancf<tm1Nki> PMID:21915857
- Fancg (Fanconi anemia, complementation group G): Fancg<tm1Faw>/Fancg<tm1Faw> PMID:11823446
- Fancl (Fanconi anemia, complementation group L): Fancl<gcd>/Fancl<gcd> PMID:1924340; Fancl<tm1Ceb>/Fancl<tm1Ceb> PMID:12417526
- Figla (folliculogenesis specific basic helix-loop-helix): Figla<tm1Dean>/Figla<tm1Dean> PMID:11023867
- Fmr1 (fragile X messenger ribonucleoprotein 1): Fmr1<tm1Usdn>/Fmr1<tm1Usdn> PMID:22470123
- Foxc1 (forkhead box C1): Foxc1<tm1Blh>/Foxc1<tm1Blh> PMID:16412416
- Foxl2 (forkhead box L2): Foxl2<tm1Tre>/Foxl2<tm1Tre> PMID:14736745; Foxl2<tm4(cre)Tre>/Foxl2<tm4(cre)Tre> PMID:20005806
- Foxn1 (forkhead box N1): Foxn1<nu>/Foxn1<nu> PMID:5980117
- Foxr1 (forkhead box R1): Foxr1<em1(IMPC)Tcp>/Foxr1<+>
- Fshb (follicle stimulating hormone beta): Fshb<tm1Zuk>/Fshb<tm1Zuk> PMID:9020850
- Fshr (follicle stimulating hormone receptor): Fshr<tm1Mha>/Fshr<tm1Mha> PMID:10803590; Fshr<tm1Saco>/Fshr<tm1Saco> PMID:9811848; Fshr<tm1Saco>/Fshr<+> PMID:9811848; 1 more
- Fzd1 (frizzled class receptor 1): Fzd1<tm1.1Boer>/Fzd1<tm1.1Boer> PMID:22954793
- Gadd45g (growth arrest and DNA-damage-inducible 45 gamma): Gadd45g<tm1Jni>/Gadd45g<tm1Jni> PMID:23102580
- Gata4 (GATA binding protein 4): Gata4<tm1.2Wtp>/Gata4<+> PMID:21248289
- Gdf9 (growth differentiation factor 9): Gdf9<tm1Zuk>/Gdf9<tm1Zuk> PMID:8849725
- Gja1 (gap junction protein, alpha 1): Gja1<tm1Kdr>/Gja1<tm1Kdr> PMID:10208994; Gja1<tm7(Gja2)Kwi>/Gja1<tm7(Gja2)Kwi> PMID:17408477
- Gmnc (geminin coiled-coil domain containing): Gmnc<tm1.1Strc>/Gmnc<tm1.1Strc> PMID:26933123
- Gnpat (glyceronephosphate O-acyltransferase): Gnpat<tm1Just>/Gnpat<tm1Just> PMID:12874108
- Gnrh1 (gonadotropin releasing hormone 1): Gnrh1<hpg>/Gnrh1<hpg> PMID:198666
- Gnrhr (gonadotropin releasing hormone receptor): Gnrhr<hh>/Gnrhr<hh> PMID:15625238; Gnrhr<tm1Bhr>/Gnrhr<tm1Bhr> PMID:24324164; Gnrhr<hh>/Gnrhr<hh> PMID:22918878
- Hfm1 (helicase for meiosis 1): Hfm1<Gt(OST347241)Lex>/Hfm1<Gt(OST347241)Lex> PMID:23555294
- Hmga2 (high mobility group AT-hook 2): Hmga2<pg>/Hmga2<pg> PMID:14794889
- Inhba (inhibin beta-A): Inhba<tm1Zuk>/Inhba<tm2Zuk> PMID:10932194
- Irs2 (insulin receptor substrate 2): Irs2<tm1Mfw>/Irs2<tm1Mfw> PMID:11014193
- jg (jagged tail): jg/jg
- Kash5 (KASH domain containing 5): Kash5<tm1b(KOMP)Wtsi>/Kash5<tm1b(KOMP)Wtsi> PMID:24062341
- Kif18a (kinesin family member 18A): Kif18a<gcd2>/Kif18a<gcd2> PMID:16822657
- Kiss1 (KiSS-1 metastasis-suppressor): Kiss1<tm1Coll>/Kiss1<tm1Coll> PMID:17563351
- Kiss1r (KISS1 receptor): Kiss1r<tm1Coll>/Kiss1r<tm1Coll> PMID:14573733; Kiss1r<tm1Gstn>/Kiss1r<tm1Gstn> PMID:14652023; Kiss1r<Gt1Stei>/Kiss1r<Gt1Stei> PMID:17978050
- Kit (Kit proto-oncogene receptor tyrosine kinase): Kit<W-44J>/Kit<W-44J> PMID:7274658; Kit<Wads>/Kit<Wads> PMID:15731517; Kit<tm1Bpr>/Kit<tm1Bpr> PMID:16061643; 13 more
- Kitl (kit ligand): Kitl<Sl-pan>/Kitl<Sl-pan> PMID:7683280; Kitl<Sl-17H>/Kitl<Sl-17H> PMID:1383087
- Lfng (LFNG O-fucosylpeptide 3-beta-N-acetylglucosaminyltransferase): Lfng<tm1Rjo>/Lfng<tm1Rjo> PMID:15659488
- Lhb (luteinizing hormone beta): Lhb<tm1Kmr>/Lhb<tm1Kmr> PMID:15569941
- Lhcgr (luteinizing hormone/choriogonadotropin receptor): Lhcgr<tm1Hht>/Lhcgr<tm1Hht> PMID:11145748; Lhcgr<tm1Zmlei>/Lhcgr<tm1Zmlei> PMID:11145749
- Lipc (lipase C, hepatic type): Lipc<tm1Unc>/Lipc<tm1Unc> PMID:11906928
- Mad2l2 (MAD2 mitotic arrest deficient-like 2): Mad2l2<repro22>/Mad2l2<repro22>; Mad2l2<tm1Ymu>/Mad2l2<tm1Ymu> PMID:23463509; Mad2l2<repro22>/Mad2l2<repro22> PMID:24356953; 1 more
- Mcm8 (minichromosome maintenance 8 homologous recombination repair factor): Mcm8<tm1.1Geno>/Mcm8<tm1.1Geno> PMID:22771120
- Meiob (meiosis specific with OB domains): Meiob<tm1.1Ics>/Meiob<tm1.1Ics> PMID:24068956
- Meioc (meiosis specific with coiled-coil domain): Meioc<tm1a(KOMP)Wtsi>/Meioc<tm1a(KOMP)Wtsi> PMID:26742488
- Midn (midnolin): Midn<Tg(Tyr)2261EOve>/Midn<Tg(Tyr)2261EOve>
- Mirc5: Mirc5<tm1Jae>/Mirc5<tm1Jae> PMID:21844366
- Mlh1 (mutL homolog 1): Mlh1<tm1Lisk>/Mlh1<tm1Lisk> PMID:8673133
- Morc2a (microrchidia 2A): Morc2a<em1(IMPC)Wtsi>/Morc2a<em1(IMPC)Wtsi>
- Morc2b (microrchidia 2B): Morc2b<tm1Jw>/Morc2b<tm1Jw> PMID:29329290
- Msh4 (mutS homolog 4): Msh4<tm1Wed>/Msh4<tm1Wed> PMID:10809667
- Msh5 (mutS homolog 5): Msh5<tm1Htr>/Msh5<tm1Htr> PMID:10072381
- Mst1r (macrophage stimulating 1 receptor (c-met-related tyrosine kinase)): Mst1r<tm1.1Sew>/Mst1r<tm1.1Sew> PMID:11518730
- Nanos3 (nanos C2HC-type zinc finger 3): Nanos3<tm1Ysa>/Nanos3<tm1Ysa> PMID:12947200
- Nhlh2 (nescient helix loop helix 2): Nhlh2<tm1Irk>/Nhlh2<tm1Irk> PMID:9090387; Nhlh2<tm1Thbr>/Nhlh2<tm1Thbr> PMID:15470499
- Nos3 (nitric oxide synthase 3, endothelial cell): Nos3<tm1Unc>/Nos3<tm1Unc> PMID:18663015; Nos3<tm1Plh>/Nos3<tm1Plh> PMID:9607805
- Notum (notum palmitoleoyl-protein carboxylesterase): Notum<em1(IMPC)Tcp>/Notum<+>
- Npc1 (NPC intracellular cholesterol transporter 1): Npc1<m1N>/Npc1<m1N> PMID:15105438
- Npr2 (natriuretic peptide receptor 2): Npr2<tm1Gar>/Npr2<tm1Gar> PMID:15572448
- Nr2c2 (nuclear receptor subfamily 2, group C, member 2): Nr2c2<tm1Chc>/Nr2c2<tm1Chc> PMID:18174360
- Ntmt1 (N-terminal Xaa-Pro-Lys N-methyltransferase 1): Ntmt1<tm1(NCOM)Mfgc>/Ntmt1<tm1(NCOM)Mfgc> PMID:25843235
- Otx1 (orthodenticle homeobox 1): Otx1<tm1Asim>/Otx1<tm1Asim> PMID:9477321
- Pappa (pregnancy-associated plasma protein A): Pappa<tm1Cac>/Pappa<tm1Cac> PMID:20130263
- Postn (periostin, osteoblast specific factor): Postn<tm1Sjc>/Postn<tm1Sjc> PMID:16314533
- Prdm9 (PR domain containing 9): Prdm9<repro7>/Prdm9<repro7>; Prdm9<em2Kpgn>/Prdm9<em2Kpgn> PMID:33097538
- Prop1 (paired like homeodomain factor 1): Prop1<df>/Prop1<df> PMID:14173795
- Ptgs2 (prostaglandin-endoperoxide synthase 2): Ptgs2<tm1Jed>/Ptgs2<tm1Jed> PMID:7477380
- Pth2 (parathyroid hormone 2): Pth2<tm1Vlcg>/Pth2<tm1Vlcg> PMID:18483145
- Rab39b (RAB39B, member RAS oncogene family): Rab39b<em1(IMPC)Tcp>/Rab39b<em1(IMPC)Tcp>
- Ranbp9 (RAN binding protein 9): Ranbp9<Gt(RHA056)Byg>/Ranbp9<Gt(RHA056)Byg> PMID:21561988
- Rec8 (REC8 meiotic recombination protein): Rec8<mei8>/Rec8<mei8> PMID:15515002
- repro14: repro14/repro14
- repro36: repro36/repro36
- repro46: repro46/repro46
- Rfwd3 (ring finger and WD repeat domain 3): Rfwd3<tm1.1Dtch>/Rfwd3<tm1.1Dtch> PMID:28691929
- Rnf135 (ring finger protein 135): Rnf135<em1(IMPC)Tcp>/Rnf135<em1(IMPC)Tcp>
- seb (seborrheic dermatitis): seb/seb PMID:7830374
- Sgpl1 (sphingosine phosphate lyase 1): Sgpl1<Gt(ROSA)78Sor>/Sgpl1<Gt(ROSA)78Sor> PMID:19056881
- Sirt1 (sirtuin 1): Sirt1<tm1Mcby>/Sirt1<tm1Mcby> PMID:12482959
- Six6 (sine oculis-related homeobox 6): Six6<tm1Rsd>/Six6<tm1Rsd> PMID:21228153
- Sod1 (superoxide dismutase 1, soluble): Sod1<tm1Leb>/Sod1<tm1Leb> PMID:9724058
- Sox3 (SRY (sex determining region Y)-box 3): Sox3<tm1Rlb>/Sox3<tm1Rlb> PMID:14981518
- Spata22 (spermatogenesis associated 22): Spata22<repro42>/Spata22<repro42> PMID:22011390; Spata22<repro42>/Spata22<tm1a(KOMP)Wtsi> PMID:28297563; Spata22<tm1a(KOMP)Wtsi>/Spata22<tm1a(KOMP)Wtsi> PMID:28297563; 1 more
- Spo11 (SPO11 initiator of meiotic double stranded breaks): Spo11<tm1Mjn>/Spo11<tm1Mjn> PMID:11106739; Spo11<tm1Mjn>/Spo11<tm1Mjn> PMID:23039116; Spo11<tm1.1Gvpc>/Spo11<tm1.1Gvpc> PMID:23870400; 1 more
- Stk35 (serine/threonine kinase 35): Stk35<tm1Kll>/Stk35<tm1Kll> PMID:29970477
- Sun1 (Sad1 and UNC84 domain containing 1): Sun1<tm1Mhan>/Sun1<tm1Mhan> PMID:17543860
- Syce1 (synaptonemal complex central element protein 1): Syce1<tm1Hgu>/Syce1<tm1Hgu> PMID:19247432; Syce1<em1Rrca>/Syce1<em1Rrca> PMID:32402064
- Syce2 (synaptonemal complex central element protein 2): Syce2<Gt(FHCRC-GT-S8-7E1)Sor>/Syce2<Gt(FHCRC-GT-S8-7E1)Sor> PMID:17339376
- Syce3 (synaptonemal complex central element protein 3): Syce3<tm1Rben>/Syce3<tm1Rben> PMID:21637789
- Taf4b (TATA-box binding protein associated factor 4b): Taf4b<tm1Rtj>/Taf4b<tm1Rtj> PMID:11557891
- Tbpl2 (TATA box binding protein like 2): Tbpl2<tm1.1Lzt>/Tbpl2<tm1.1Lzt> PMID:19759265
- Terb2 (telomere repeat binding bouquet formation protein 2): Terb2<em1Leim>/Terb2<em1Leim> PMID:30718482; Terb2<em2Leim>/Terb2<em2Leim> PMID:30718482
- Tet1 (tet methylcytosine dioxygenase 1): Tet1<Gt(RRG140)Byg>/Tet1<Gt(RRG140)Byg> PMID:23151479
- Tex12 (testis expressed 12): Tex12<tm1Hoog>/Tex12<tm1Hoog> PMID:18611960
- Tial1 (Tia1 cytotoxic granule-associated RNA binding protein-like 1): Tial1<tm1Mst>/Tial1<tm1Mst> PMID:9482885
- Tmco1 (transmembrane and coiled-coil domains 1): Tmco1<tm1Tsta>/Tmco1<tm1Tsta> PMID:29467381
- Trip13 (thyroid hormone receptor interactor 13): Trip13<Gt(RRB047)Byg>/Trip13<Gt(RRB047)Byg> PMID:17696610
- Ubb (ubiquitin B): Ubb<tm1Rrk>/Ubb<tm1Rrk> PMID:18070917
- Uchl1 (ubiquitin carboxy-terminal hydrolase L1): Uchl1<tm1Dgen>/Uchl1<tm1Dgen> PMID:39667488
- Wdr11 (WD repeat domain 11): Wdr11<Gt(Ayu21-KBW205)Imeg>/Wdr11<Gt(Ayu21-KBW205)Imeg> PMID:29263200
- Wt1 (WT1 transcription factor): Wt1<tm1Vih>/Wt1<+> PMID:24009315
- Wwox (WW domain-containing oxidoreductase): Wwox<tm1Ria>/Wwox<tm1Ria> PMID:18974271
- Ybx2 (Y box protein 2): Ybx2<tm1Nbh>/Ybx2<tm1Nbh> PMID:15824319
- Ythdc2 (YTH domain containing 2): Ythdc2<em1Chhe>/Ythdc2<em1Chhe> PMID:28809393; Ythdc2<em2Chhe>/Ythdc2<em2Chhe> PMID:28809393; Ythdc2<ketu>/Ythdc2<ketu> PMID:29360036; 1 more
- Zcchc8 (zinc finger, CCHC domain containing 8): Zcchc8<em1Sgao>/Zcchc8<em1Sgao> PMID:31747613
- Zfp296 (zinc finger protein 296): Zfp296<tm1Miya>/Zfp296<tm1Miya> PMID:28963472
- Zglp1 (zinc finger, GATA-like protein 1): Zglp1<tm1Eem>/Zglp1<tm1Eem> PMID:16982049
- Zmynd11 (zinc finger, MYND domain containing 11): Zmynd11<em1(IMPC)Wtsi>/Zmynd11<em1(IMPC)Wtsi>
- Zp3 (zona pellucida glycoprotein 3): Zp3<tm1Pmw>/Zp3<tm1Pmw> PMID:8643592

Further genes annotated to more specific terms (38):
Apc, Aqp4, Aspm, Atr, Cbfa2t2, Cdk2, Cep250, Csf2, Galp, Ggt1, Helq, Kl, Lhx8, Lin28a, Mark2, Mcmdc2, Mcph1, Mirc33, Nobox, Nos1, Nr5a1, Nsmf, Prokr2, Ptpn6, Rad21l,
Rad50, Safb, Sh2b1, Sohlh1, Sohlh2, Sox17, Spdya, Swsap1, Sycp1, Tac2, Ube3a, Vgf, Zswim7
